Organism: Homo sapiens
Source: Harmonizome dataset CTD Gene-Chemical Interactions
Set type: chemical
Association: gene-chemical associations by manual literature curation
Measurement: association by literature curation

Genes (7):
ACACA ACLY CCL2 ELOVL6 FASN NR1H2 NR1H3

Gene list: Fatty Acids, Essential
Link: http://ctdbase.org/detail.go?type=chem&acc=D005228
